axonal transport of mitochondrion
Xenopus tropicalis, Gene Ontology annotations

The directed movement of mitochondria along microtubules in nerve cell axons.

Identifier: GO:0019896
Synonyms: axon transport of mitochondria
Parent terms: is a mitochondrion transport along microtubule; is a axonal transport
Child terms with annotated genes: retrograde axonal transport of mitochondrion (1)
Aspect: biological process
Evidence codes: IBA biological aspect of ancestor; ISS sequence or structural similarity

Genes annotated directly (3):
- sybu (syntabulin): involved in, IBA
- spast (spastin): acts upstream of or within, ISS
- armc10 (armadillo repeat containing 10): involved in, IBA

Further genes annotated to more specific terms (1):
- actr10 (actin-related protein 10 homolog)
